GO term: regulation of interleukin-8 production
Species: Rattus norvegicus
Database: Gene Ontology annotations
Description: Any process that modulates the frequency, rate, or extent of interleukin-8 production.
Identifier: GO:0032677
Synonyms: regulation of IL-8 production
Parent terms: is a regulation of cytokine production
Regulates: regulates interleukin-8 production
Child terms with annotated genes: negative regulation of interleukin-8 production (33); positive regulation of interleukin-8 production (66)
Aspect: biological process
Evidence codes: IEA electronic annotation; ISO sequence orthology; ISS sequence or structural similarity

Genes annotated directly (5):
- Crp (C-reactive protein): involved in, ISS; ISO
- Il17f (interleukin 17F): involved in, IEA; ISO
- Ssc5d (scavenger receptor cysteine rich family member with 5 domains): acts upstream of or within, ISO
- C5ar2 (complement C5a receptor 2): involved in, ISS; ISO
- Ptprc (protein tyrosine phosphatase, receptor type, C): involved in, IEA; ISO

Further genes annotated to more specific terms (96):
Adipoq, Afap1l2, Anxa1, Anxa4, Apoa2, Arrb1, Bcl10, Bcl3, Bpi, Cactin, Calca, Camp, Cd14, Cd2, Cd33, Cd74, Chi3l1, Clec7a, Ddit3, Defa5, Duox1, Elane, F2r, F2rl1, F3,
Fadd, Fcna, Fcnb, Ffar2, Gdf2, Hmgb1, Hspa1a, Hspa1b, Hyal2, Il17d, Il18, Il1b, Il6, Klf4, Lamtor5, Lbp, Lep, Lgals5, Map2k5, Mapkbp1, Mavs, Mir100, Mir106a, Mir106b, Mir129-1,
Mir129-2, Mir132, Mir146a, Mir17, Mir181a-1, Mir181a2, Mir204, Mir488, Mir93, Mir98, Mirlet7c-1, Mirlet7c-2, Myd88, Nlrp10, Nod1, Nod2, Nos2, Otud7b, Park7, Pla2g1b, Prg3, Prkd2, Ptger3, Ptger4, Ptpn22,
Pycard, Rab1a, Rela, Rig1, Ripk1, Serpine1, Stat3, Syk, Tirap, Tlr1, Tlr2, Tlr3, Tlr4, Tlr5, Tlr6, Tlr7, Tlr8, Tlr9, Tnf, Wnt5a, Zfp580
